Organism: Homo sapiens
Source: Enrichr library Rummagene signatures
Set type: gene sets mined from supplementary tables of open-access papers
Resource: https://rummagene.com/

Labelled down (20):
- ALDH1A3 (aldehyde dehydrogenase 1 family member A3)
- ANGPT2 (angiopoietin 2)
- BTG1 (BTG anti-proliferation factor 1)
- CD55 (CD55 molecule (Cromer blood group))
- DKK1 (dickkopf Wnt signaling pathway inhibitor 1)
- ELOVL3 (ELOVL fatty acid elongase 3)
- FST (follistatin)
- FZD4 (frizzled class receptor 4)
- HP (haptoglobin)
- HPR (haptoglobin-related protein)
- IDH1 (isocitrate dehydrogenase (NADP(+)) 1)
- ITGA9 (integrin subunit alpha 9)
- MAP2K6 (mitogen-activated protein kinase kinase 6)
- PAWR (pro-apoptotic WT1 regulator)
- PIK3R3 (phosphoinositide-3-kinase regulatory subunit 3)
- RAMP2 (receptor activity modifying protein 2)
- SESN1 (sestrin 1)
- TSHR (thyroid stimulating hormone receptor)
- VCAM1 (vascular cell adhesion molecule 1)
- ZNF703 (zinc finger protein 703)

Gene list: PMC9538974-JCB 202111137 TableS3.xlsx-AD16 EX527 Down Genes GO BP-Unnamed 62
Study: PMC9538974
